# VU0080241

Organism: Homo sapiens
Source: Probes & Drugs

Targets (7):
- GRM5 (glutamate metabotropic receptor 5): cellular pActivity 5.3
- RECQL (RecQ like helicase): biochemical pActivity 5.55
- GRM1 (glutamate metabotropic receptor 1): cellular pActivity 5.58
- NPSR1 (neuropeptide S receptor 1): biochemical pActivity 5.0
- RAB9A (RAB9A, member RAS oncogene family): biochemical pActivity 5.7
- GRM4 (glutamate metabotropic receptor 4): allosteric modulator; biochemical pActivity 5.3
- NPC1 (NPC intracellular cholesterol transporter 1): biochemical pActivity 5.5
